# carbohydrate derivative metabolic process

Organism: Escherichia coli K-12
Source: Gene Ontology annotations
Aspect: biological process
Further genes annotated only to more specific terms: 350
Evidence codes: IDA direct assay; IEA electronic annotation

The chemical reactions and pathways involving carbohydrate derivative.

Genes annotated directly (1):
- ybiA (N-glycosidase YbiA): involved in, IDA PMID:25431972; IEA

Genes annotated directly: involved in, IEA (16):
- agaS (putative galactosamine-6-phosphate deaminase/isomerase)
- alsR (DNA-binding transcriptional repressor AlsR)
- diaA (DnaA initiator-associating protein DiaA)
- frlB (fructoselysine 6-phosphate deglycase)
- glmS (L-glutamine--D-fructose-6-phosphate aminotransferase)
- gmhA (D-sedoheptulose 7-phosphate isomerase)
- gutQ (D-arabinose 5-phosphate isomerase GutQ)
- kdsD (D-arabinose 5-phosphate isomerase KdsD)
- murQ (N-acetylmuramic acid 6-phosphate etherase)
- murR (DNA-binding transcriptional dual regulator MurR)
- pgi (glucose-6-phosphate isomerase)
- waaB (UDP-D-galactose:(glucosyl)lipopolysaccharide-1,6-D-galactosyltransferase)
- waaG (lipopolysaccharide glucosyltransferase I)
- wcaL (putative colanic acid biosynthesis glycosyl transferase WcaL)
- yebK (DNA-binding transcriptional repressor YebK)
- yfhH (putative DNA-binding transcriptional regulator YfhH)

Identifier: GO:1901135
Synonyms: carbohydrate derivative metabolism
Parent terms: is a metabolic process
Child terms with annotated genes: fructose 6-phosphate metabolic process (1); aminoglycan metabolic process (86); amino sugar metabolic process (24); pentose-phosphate shunt, oxidative branch (3); glycoprotein metabolic process (2); nucleoside metabolic process (26); nucleotide-sugar metabolic process (27); 2'-deoxyribonucleotide metabolic process (15); glycoside metabolic process (1); glyceraldehyde-3-phosphate metabolic process (17); ribose phosphate metabolic process (76); fructose 1,6-bisphosphate metabolic process (3); beta-D-galactose catabolic process via UDP-galactose, Leloir pathway (7); colanic acid metabolic process (23); enterobacterial common antigen metabolic process (14); glucose 6-phosphate metabolic process (15); alditol phosphate metabolic process (6); diacetylchitobiose metabolic process (3); carbohydrate derivative catabolic process (80); carbohydrate derivative biosynthetic process (219); lipooligosaccharide metabolic process (24); liposaccharide metabolic process (71); D-glycero-D-manno-heptose 7-phosphate metabolic process (1)
